Organism: Homo sapiens
Source: Enrichr library Jensen COMPARTMENTS
Set type: proteins located in a subcellular compartment
Resource: http://compartments.jensenlab.org/

Genes (451):
A1BG A2M ABCA12 ABCA3 ABCC4 ABCC8 ABHD2 ACR ACRBP ACRV1 ACTN1 ACTN2 ACTN4 ADAM15 ADAM8 AHSG AKAP3 ALB ALDOA AMPH ANGPTL6 ANXA11 ANXA13 ANXA3 APBA1
APBA2 APLP2 APOA1 APOH APP ARC ASTL ATP6V0A2 ATP6V0D1 ATP6V1E2 ATP7A ATP8A1 ATP8B3 AVP AZU1 BAIAP2 BCL2L1 BMF BRCA2 BRSK1 BSG CA4 CALR CAMP CAPN11
CAPZA3 CARTPT CATSPER3 CATSPER4 CAV1 CAV2 CBARP CD36 CD46 CD63 CD9 CDC37L1 CDC42 CDK16 CEP131 CFD CHGA CHGB CKAP4 CLCA1 CLCN3 CLEC3B CLK3 CLN3 CLU
COL1A1 COPS4 COPS5 CPA3 CPE CRCP CRHBP CRISP3 CTNNA1 CTSG CTSH CTSV CTSW CTTNBP2 CUZD1 CXADR CYB5R1 CYBA CYLC1 DBH DDC DEFA1 DEFA1B DEFA3 DEFA4
DEFA5 DENND4C DGKI DISC1 DLD DLG4 DMBT1 DMXL2 DNAJC5 DNM1 DNM1L DOC2A DPYSL3 DRD2 DTNBP1 DYNLT1 DYNLT4 EBAG9 ECE1 ECM1 EDN1 EGF ELANE ENKUR EQTN
EXOC3 EXOC3L1 F13A1 F5 F8 FABP9 FAM170B FAM3C FGA FGB FGG FLOT2 FN1 FNDC3A FSTL3 FSTL4 GABRA2 GAD2 GAL GARS1 GAS6 GCG GHRHR GHRL GIP
GIPC1 GLIPR1L1 GNAI3 GNAT3 GRIA1 GRIN1 GRIN2A HAP1 HCRT HEXA HEXB HGF HILPDA HPS4 HRG HSPD1 ICA1 IGF1 IGF2 IL1B INS IQCF1 IQUB ISLR ITGA1
ITGA2B ITGB3 ITIH3 ITIH4 ITPR1 ITPR2 ITPR3 IZUMO1 KCNK9 KIT KLK13 KLK5 KLK7 KNG1 KNL1 LACRT LAMP1 LAMP2 LAMP3 LEFTY2 LGALS3BP LGI3 LOXL1 LRGUK LRRK2
LTF MFF MME MMRN1 MORN2 MPO MT3 MTMR2 MYO5A MYRIP NAPSA NCF2 NCS1 NDEL1 NOTCH1 NPPC NUDT1 OLFM4 ORM1 ORM2 OTOF OXT PAM PATE4 PCDH7
PCSK1 PCSK1N PCSK2 PCSK4 PCSK5 PDGFA PDGFB PF4 PHACTR2 PI4K2A PLA1A PLA2G1B PLA2G2A PLAT PLG POMC POMT1 PPBP PPFIA3 PPT1 PROS1 PRSS57 PTPRN PTPRN2 QSOX1
RAB10 RAB11B RAB11FIP5 RAB13 RAB26 RAB27A RAB27B RAB3A RAB3B RAB3C RAB3D RAB4A RAB4B RAB4BP RAB5A RAB6A RAB7A RAB8A RABAC1 RACGAP1 RARRES2 RND2 RNPEP RPH3A RPH3AL
SCAMP5 SCG2 SCG3 SCG5 SCGB1A1 SELENOP SELP SEMA4C SEPTIN5 SEPTIN6 SERPINA1 SERPINA3 SERPINA4 SERPINE1 SERPINE2 SERPINF2 SERPING1 SFTA3 SFTPA1 SFTPA2 SFTPB SFTPC SFTPD SKIL SLC11A1
SLC17A5 SLC17A6 SLC17A7 SLC17A8 SLC18A1 SLC18A2 SLC18A3 SLC2A4 SLC2A8 SLC30A3 SLC30A5 SLC30A8 SLC32A1 SLC40A1 SLC6A17 SLIRP SMPD1 SNAP23 SNAP25 SNAPIN SNCA SNCAIP SOD1 SPACA1 SPACA3
SPACA4 SPACA7 SPACA9 SPAG8 SPAG9 SPAM1 SPARC SPESP1 SPINK1 SPINK13 SPINK2 SPINK5 SPINK8 SPP2 SRGN STK31 STON2 STX11 STX19 STX1A STX1B STX2 STX3 STX4 STX7
STXBP1 STXBP2 STXBP3 STXBP5 STXBP5L SUN1 SV2A SV2B SV2C SVOP SYCN SYN1 SYN3 SYNGR1 SYNGR2 SYNGR3 SYNGR4 SYNPR SYP SYPL1 SYPL2 SYT1 SYT10 SYT11 SYT12
SYT17 SYT2 SYT3 SYT4 SYT5 SYT6 SYT7 SYT8 SYT9 SYTL1 SYTL2 SYTL3 SYTL4 SYTL5 TBC1D21 TBXA2R TCP1 TEKT3 TEX101 TEX22 TF TGFB1 TGFB2 TGFB3 TH
THBS1 THBS2 TIMP1 TIMP3 TMED10 TMED2 TMEM163 TMEM184A TMEM190 TMEM225 TMEM230 TMSB4X TMX3 TOR1A TPRG1L TRAPPC4 TREML1 TRH TRIM36 TRIM9 TRIP11 TSKS TSSK1B TSSK2 TXNDC8
UNC13D VAMP1 VAMP2 VAMP3 VAMP7 VAMP8 VDAC1 VDAC2 VEGFA VEGFB VEGFC VEGFD VEZT VPS13A VPS33B VTI1A VTI1B VWF WDR7 ZG16 ZNRF1 ZP1 ZP2 ZP3 ZPBP
ZPBP2

Gene list: Secretory vesicle
